Gene set: serotonin transport
Species: Homo sapiens
Database: Harmonizome dataset GO Biological Process Annotations 2023
Description: The directed movement of serotonin into, out of or within a cell, or between cells, by means of some agent such as a transporter or pore. Serotonin (5-hydroxytryptamine) is a monoamine neurotransmitter occurring in the peripheral and central nervous systems. (Gene Ontology, GO_0006837)
Link: http://amigo.geneontology.org/amigo/term/GO_0006837
Set type: biological process
Association: gene-biological process associations from curated gene annotations
Measurement: association by literature curation

Genes (10):
SLC18A1 SLC18A2 SLC18A3 SLC18B1 SLC22A1 SLC22A2 SLC22A3 SLC29A3 SLC29A4 SLC6A4
